# mitochondrial complex IV deficiency nuclear type 4

Organism: Danio rerio
Source: Alliance of Genome Resources disease annotations
Evidence codes: IEA electronic annotation

A COX deficiency, benign infantile mitochondrial myopathy that has material basis in homozygous or compound heterozygous mutation in the SCO1 gene on chromosome 17p13.1.

Associated genes (2):
- sco2 (synthesis of cytochrome C oxidase 2): implicated via orthology, IEA based on Scox (Dme)
- sco1 (synthesis of cytochrome C oxidase 1): implicated via orthology, IEA based on SCO1 (Hsa)

Identifier: DOID:0070493
Synonyms: MC4DN4; SCO1-RELATED CONDITION
Parent terms: is a autosomal recessive disease; is a COX deficiency, benign infantile mitochondrial myopathy
